Transcription factor: ZSCAN2 (zinc finger and SCAN domain containing 2)
Species: Homo sapiens
Database: ChEA3 tissue library, other lower GI
Content: genes co-expressed with the factor in samples of this tissue

Co-expressed genes (300):
DNAJC17, RNF216P1, STX8, LIN37, PRR4, MAP1LC3A, CFDP1, CERS5, ZNHIT3, SLC39A3, NKIRAS2, SMIM29, TMUB2, A1BG, WDR18, HAGHL, FRG1HP, CMSS1, FUNDC2, NDUFB2, MPND, DCPS, DNAL4, SLC2A11, S100A13,
GSTT2, LAGE3, COPS9, ZC3H8, RPL26L1, NT5M, TMEM208, PRRX2, ESS2, MRPS18A, DNAJC30, GNL3L, PLTP, PHF20, MRPS5, HM13, SOX4, RBM28, ERICH6, CCDC124, LSM10, FAM32A, BOLA1, NOSIP, TMEM223,
USE1, PRKRIP1, PSMD9, COX6C, GPANK1, TXN2, TMEM179B, RABAC1, MCRIP1, TRADD, UQCC4, SNRPD1, COX14, BCAS4, STOML1, METTL22, PAFAH1B3, MRPS6, BEX3, ISG15, TRAPPC1, NDUFA6, JOSD2, MICU1, NDUFB7,
MRPS11, TMEM18, SSR4, MRPL48, CNPY4, RNASEK, MAD2L2, ARL2, TIMM22, RANGRF, USP11, GPX4, YJU2, MICOS13, IDH3G, CARHSP1, RNF181, TEX264, POLR2L, RPUSD2, IFITM3, CKLF, TMEM217, HCFC1R1, GET3,
ZMAT2, GTF2A2, MRPL55, SSR2, NDUFA1, IFITM2, CHCHD1, TMA16, ANAPC11, MRPL27, EIF2B3, MRPL57, NHP2, OST4, STX10, NBDY, PHF5A, UQCR11, NMT1, COMMD5, PDCD11, DNAJC4, NAGK, UBA52, DRAP1,
CAVIN3, NDUFS6, COMMD3-BMI1, TMEM256-PLSCR3, ERI3, C12orf57, COA4, MRPL22, KRABD1, ACOT13, P3H4, RPS27, PIN1, FIBP, THAP8, ATP6V1F, IFT20, RPUSD3, DDX19A, NDUFAF3, ABHD8, DADB-127H9.10, RPL36AL, LSM2, ABCF1,
TOMM7, RNASEK-C17orf49, SIL1, TBCB, UQCC5, UQCC3, GABARAP, FAM89B, IPO13, RPS29, OAZ2, TIMM13, NTMT1, ORAI2, REX1BD, PSMB7, H2AJ, RBX1, PHPT1, SEZ6L2, YIF1A, SUPT4H1, PSMB6, MED19, HDAC8,
CCDC107, ELOF1, NFKBIL1, CCDC59, ZNF691, FRG1, HSD11B1L, SNTA1, AGTRAP, SCAND1, BACC1, SWI5, TIGD5, NEDD8, FSAF1, ZNF593, CCDC174, U47924.6, EMC3, HAX1, SMNDC1, NAXE, NPM3, CNPY3, RP4-613B23.5,
SNRPD3, ZNHIT1, COMMD1, WDR83OS, UQCR10, NUPR1, IAH1, MESD, SUGP1, TIMM44, BOLA3, MRPL18, NDUFB8, MRPS18B, ELP6, ANKRD13C-DT, POLR2F, RPS27L, COXFA4, FLAD1, ROMO1, CIDECP1, ZCCHC17, TMEM258, ASB6,
RPP21, NDUFA13, UBL5, RHBDL2, PFDN5, SURF2, ATOX1, RHBDD3, BAD, DGUOK, ARID5A, CUEDC2, RPS12, CRCP, TCEAL9, SNRPN, NDUFB11, UQCRQ, HSD17B10, BBLN, TMEM9, SEC11A, SPAG7, WDR70, AC009133.22,
FKBP2, CCDC167, SELENOH, RPP30, AURKAIP1, SCNM1, SH3BGRL3, COMMD6, GEMIN7, PRAF2, NME3, H4C3, RELA, GARIN5A, OTUB1, HOMER3, YIPF2, COX5B, LMF1, FIS1, ZMAT5, MRPS23, FAU, ISLR2, SNRNP35,
ARFRP1, DDIT3, ELOB, PMS2P4, PDCD5, SNRPB2, BABAM1, RPS15A, POLD4, CMC2, MRPL28, VKORC1, RP11-644F5.10, NHLRC4, PNMA8B, METRN, IFITM1, DAD1, TRAPPC2L, RFX1, PEX39, PIN4, MRPS12, TMEM11, ANXA2R
